GO term: alanine:sodium symporter activity
Species: Homo sapiens
Database: Gene Ontology annotations
Description: Enables the transfer of a solute or solutes from one side of a membrane to the other according to the reaction: alanine(out) + Na+(out) = alanine(in) + Na+(in).
Identifier: GO:0015655
Synonyms: sodium:alanine symporter activity
Parent terms: is a amino acid:sodium symporter activity; is a organic acid:sodium symporter activity; is a alanine transmembrane transporter activity
Child terms with annotated genes: L-asparagine:sodium symporter activity (5); L-glutamine:sodium symporter activity (1)
Aspect: molecular function
Evidence codes: EXP inferred from experiment; IDA direct assay; IEA electronic annotation; ISS sequence or structural similarity

Genes annotated directly (6):
- SLC38A1 (solute carrier family 38 member 1): enables, ISS; IEA
- SLC38A2 (solute carrier family 38 member 2): enables, ISS; IEA
- SLC38A4 (solute carrier family 38 member 4): enables, IDA PMID:11414754; EXP PMID:33928121
- SLC6A15 (solute carrier family 6 member 15): enables, EXP PMID:16226721
- SLC6A17 (solute carrier family 6 member 17): enables, ISS
- SLC6A19 (solute carrier family 6 member 19): enables, EXP PMID:15286787; EXP PMID:15286788

Further genes annotated to more specific terms (1):
SLC38A7
